Gene list: COLCHICINE RESISTANCE
Species: Homo sapiens
Database: Enrichr library DisGeNET
Set type: genes associated with a disease
Resource: https://www.disgenet.org

Genes (9):
ABCC1 MARCKSL1 TBC1D9 WLS PAK3 ABCC6 ABCB1 FOXC1 NOD2
